Organism: Escherichia coli K-12 MG1655
Source: iModulonDB, dataset precise815
Method: independent component analysis of an RNA expression compendium
Expression variance explained: 1.23%

Member genes:
- dmsA (b0894): dimethyl sulfoxide reductase subunit A [Energy production and conversion]
- dmsB (b0895): dimethyl sulfoxide reductase subunit B [Energy production and conversion]
- dmsC (b0896): dimethyl sulfoxide reductase subunit C [Function unknown]
- pflB (b0903): pyruvate formate-lyase [Energy production and conversion]
- pepT (b1127): peptidase T [Amino acid transport and metabolism]
- ompW (b1256): outer membrane protein W [Cell wall/membrane/envelope biogenesis]
- yciE (b1257): DUF892 domain-containing protein YciE [Function unknown]
- yciF (b1258): DUF892 domain-containing protein YciF [Function unknown]
- fdnG (b1474): formate dehydrogenase N subunit alpha [Energy production and conversion]
- ynfE (b1587): putative selenate reductase YnfE [Energy production and conversion]
- ynfF (b1588): putative selenate reductase YnfF [Energy production and conversion]
- ynfG (b1589): putative oxidoreductase YnfG [Energy production and conversion]
- ynfH (b1590): putative menaquinol dehydrogenase [Function unknown]
- ydjY (b1751): 4Fe-4S ferredoxin-type domain-containing protein YdjY
- ydjZ (b1752): DedA family protein YdjZ [Function unknown]
- ynjA (b1753): AhpD-like domain-containing protein YnjA [Function unknown]
- ynjB (b1754): putative ABC transporter periplasmic binding protein YnjB [Function unknown]
- ynjE (b1757): molybdopterin synthase sulfurtransferase [Cell wall/membrane/envelope biogenesis]
- yeaR (b1797): DUF1971 domain-containing protein YeaR [Inorganic ion transport and metabolism]
- hypB (b2727): hydrogenase isoenzymes nickel incorporation protein HypB [Transcription]
- hypC (b2728): hydrogenase 3 maturation protein HypC [Post-translational modification, protein turnover,and chaperones]
- hypD (b2729): Fe-(CN)2CO cofactor assembly scaffold protein HypD [Post-translational modification, protein turnover,and chaperones]
- hypE (b2730): hydrogenase maturation protein, carbamoyl dehydratase [Post-translational modification, protein turnover,and chaperones]
- hybB (b2995): hydrogenase 2 membrane subunit [Energy production and conversion]
- hybA (b2996): hydrogenase 2 iron-sulfur protein [Energy production and conversion]
- yhbV (b3159): putative peptidase YhbV [Post-translational modification, protein turnover,and chaperones]
- nirD (b3366): nitrite reductase subunit NirD [Inorganic ion transport and metabolism]
- nirC (b3367): nitrite transporter NirC [Inorganic ion transport and metabolism]
- feoA (b3408): ferrous iron transport protein A [Inorganic ion transport and metabolism]
- feoC (b3410): ferrous iron transport protein FeoC [Transcription]
- nikA (b3476): Ni(2(+)) ABC transporter periplasmic binding protein [Amino acid transport and metabolism]
- nikD (b3479): Ni(2(+)) ABC transporter ATP binding subunit NikD [Inorganic ion transport and metabolism]
- ccp (b3518): cytochrome c peroxidase [Energy production and conversion]
- fumB (b4122): fumarase B [Energy production and conversion]
- frdD (b4151): fumarate reductase membrane protein FrdD [Energy production and conversion]
- frdC (b4152): fumarate reductase membrane protein FrdC [Energy production and conversion]
- frdB (b4153): fumarate reductase iron-sulfur protein [Energy production and conversion]
- frdA (b4154): fumarate reductase flavoprotein subunit [Energy production and conversion]
- nrdG (b4237): anaerobic ribonucleoside-triphosphate reductase activating protein [Post-translational modification, protein turnover,and chaperones]
- nrdD (b4238): anaerobic ribonucleoside-triphosphate reductase [Nucleotide transport and metabolism]
- ytiA (b4715): uncharacterized protein YtiA [Function unknown]
- yjiL (b4334): putative ATPase, activator of (R)-hydroxyglutaryl-CoA dehdratase [Lipid transport and metabolism]
- yjjW (b4379): putative glycyl-radical enzyme activating enzyme YjjW [Post-translational modification, protein turnover,and chaperones]

iModulon: Fnr-1 iModulon
Regulator: Fnr
Category: Anaerobiosis
Overlap with the known regulon: precision 49%, recall 21%
